Organism: Homo sapiens
Source: miEAA, miRWalk Diseases mature

microRNAs (2):
hsa-miR-626 hsa-miR-7-5p

microRNA set: Crohn Disease
